Bevantolol Action Pathway
Mus musculus, PathWhiz, Enrichment Map gene sets

Identifier: PW000645
Note: members projected from human orthologs

Genes (40):
- Abcc9 (ATP-binding cassette, sub-family C member 9)
- Kcnj4 (potassium inwardly-rectifying channel, subfamily J, member 4)
- Hcn4 (hyperpolarization-activated, cyclic nucleotide-gated K+ 4)
- Kcnk1 (potassium channel, subfamily K, member 1)
- Snta1 (syntrophin, acidic 1)
- Kcnj11 (potassium inwardly rectifying channel, subfamily J, member 11)
- Cacna1g (calcium channel, voltage-dependent, T type, alpha 1G subunit)
- Chrm2 (cholinergic receptor, muscarinic 2, cardiac)
- Atp1b3 (ATPase, Na+/K+ transporting, beta 3 polypeptide)
- Cacna1c (calcium channel, voltage-dependent, L type, alpha 1C subunit)
- Atp1b1 (ATPase, Na+/K+ transporting, beta 1 polypeptide)
- Sntb1 (syntrophin, basic 1)
- Kcnh2 (potassium voltage-gated channel, subfamily H (eag-related), member 2)
- Atp2a2 (ATPase, Ca++ transporting, cardiac muscle, slow twitch 2)
- Cacna2d2 (calcium channel, voltage-dependent, alpha 2/delta subunit 2)
- Kcnj5 (potassium inwardly-rectifying channel, subfamily J, member 5)
- Atp1a1 (ATPase, Na+/K+ transporting, alpha 1 polypeptide)
- Adrb1 (adrenergic receptor, beta 1)
- Ryr2 (ryanodine receptor 2, cardiac)
- Kcne1 (potassium voltage-gated channel, Isk-related subfamily, member 1)
- Cacnb1 (calcium channel, voltage-dependent, beta 1 subunit)
- Kcnd3 (potassium voltage-gated channel, Shal-related family, member 3)
- Scn5a (sodium channel, voltage-gated, type V, alpha)
- Atp1a3 (ATPase, Na+/K+ transporting, alpha 3 polypeptide)
- Kcnj2 (potassium inwardly-rectifying channel, subfamily J, member 2)
- Dlg1 (discs large MAGUK scaffold protein 1)
- Kcnq1 (potassium voltage-gated channel, subfamily Q, member 1)
- Abcc8 (ATP-binding cassette, sub-family C member 8)
- Kcna5 (potassium voltage-gated channel, shaker-related subfamily, member 5)
- Kcne2 (potassium voltage-gated channel, Isk-related subfamily, gene 2)
- Kcnj8 (potassium inwardly-rectifying channel, subfamily J, member 8)
- Atp1b2 (ATPase, Na+/K+ transporting, beta 2 polypeptide)
- Prkaca (protein kinase, cAMP dependent, catalytic, alpha)
- Prkar1a (protein kinase, cAMP dependent regulatory, type I, alpha)
- Tpm2 (tropomyosin 2, beta)
- Kcnj3 (potassium inwardly-rectifying channel, subfamily J, member 3)
- Sntb2 (syntrophin, basic 2)
- Atp1a2 (ATPase, Na+/K+ transporting, alpha 2 polypeptide)
- Cacna1h (calcium channel, voltage-dependent, T type, alpha 1H subunit)
- Slc8a1 (solute carrier family 8 (sodium/calcium exchanger), member 1)
